# ZNF274

Organism: Homo sapiens
Source: Harmonizome dataset JASPAR Predicted Human Transcription Factor Targets 2025
Set type: transcription factor
Association: target gene-transcription factor associations predicted using known transcription factor binding site motifs
Measurement: association by computational motif search

zinc finger protein 274. This gene encodes a zinc finger protein containing five C2H2-type zinc finger domains, one or two Kruppel-associated box A (KRAB A) domains, and a leucine-rich domain. The encoded protein has been suggested to be a transcriptional repressor. It localizes predominantly to the nucleolus. Alternatively spliced transcript variants encoding different isoforms exist. These variants utilize alternative polyadenylation signals. [provided by RefSeq, Jul 2008] (NCBI Entrez Gene Database, 10782)

Genes (2500):
TCP10L, H4C15, H3C7, PAGE4, LEPROT, CHURC1-FNTB, USP17L2, ASPHD2, USP17L3, IL3RA, GYG2, USP17L7, USP17L8, MRLN, EBI3, OR6Q1, SLC39A13-AS1, GUCA1ANB-GUCA1A, PRR20E, SLC17A7, MCPH1, SYNGAP1, CACYBP, TAAR8, ANKRD18A,
MRPS24, SCYGR8, TSPY10, TIE1, AGBL5, ADAMTSL2, SSR2, NOXRED1, CYB5B, DCANP1, COL9A3, CYSLTR1, BECN1, CEACAM8, SCAF1, NPIPA2, RETREG3, TAAR2, CER1, CEACAM1, CT55, PLEKHF2, KRTAP1-3, RBM14-RBM4, PSG8,
EXOSC2, C1QTNF1, SCYGR2, ACTMAP, GRWD1, GLI4, FLII, DDIT4, PRDM9, H2BC4, LILRA6, SPAG5, ATXN7, HOOK3, NIPAL2, DEFB110, CLEC6A, AREG, FRMPD2, MLIP, PTAFR, SAXO6, ERBB2, MROH5, CMC4,
POLG2, SP140L, SP100, PLS1, PRR23D2, ZP3, CTRL, MCM3, PRRX1, TMED7, TCEAL6, CSTB, CDHR2, PROC, NDUFB6, OLAH, OFD1, AMDHD2, GSTCD, SLC12A3, PDE6A, SLFN12L, N4BP3, MVP, NWD2,
ZNF354C, BLOC1S3, ERCC1, HSD17B7, KCNMB3, H2AC4, GGCX, PRR19, PSRC1, SPATA17, GCNA, NLRP8, OR51Q1, GLIS2, TFDP3, THYN1, ARMCX4, ESPL1, SKAP2, AP1G1, CPXM2, BCAS1, CCL22, TSEN15, PRSS58,
DAND5, PPDPFL, TTR, TANK, ACAD8, C1GALT1, ATP10A, FAM227A, CBY1, IFNA2, RNF133, TRMU, OSCAR, NDUFA3, CYTL1, KIFC1, LZTS1, PXDNL, ACACA, TADA2A, VIL1, FBXL13, CA8, RHBDF2, KCNN4,
PLB1, LZTS2, CCDC167, SPAG6, TAF1D, GTF2H2C, ATP1A2, PSMB4, GALNT11, SLC22A13, CCDC39, OR2J1, SIX6, SIDT1, SPAG11B, OR7C2, CDRT4, SEC24A, TRIM54, ZNF577, RHOBTB1, SPINK8, TMEM80, OAS2, MOCOS,
DAPK2, CPA2, ZNF84, OR4C46, EHD2, PPIF, MTHFD1, ABCA13, FCHO2, KCND1, SLC23A1, MSH6, REXO2, CCRL2, RGL4, PATE1, HNMT, ARSF, C1S, SERPINA9, STOM, MACROH2A2, NPAS1, HEMGN, RHOQ,
TMEM266, HHATL, DDR2, FASN, SPDYE8, ZFR2, PITHD1, ENTPD7, RTL8A, CPNE1, GPX5, KBTBD8, LDB2, ITGB5, NPY5R, SCGB1D1, FTL, ALG10B, RBAK-RBAKDN, GALP, PRR7, ZNF136, ATP6AP2, TRPC6, CTRB1,
LGALS9C, SMIM35, MMP26, RTL9, ASMT, NLRC4, CLXN, DUSP12, DSC3, TEX35, TMEM174, KIF20B, PILRA, IFNA17, ATOH8, KCNN2, S100A1, NAPSA, PAPLN, METTL17, DEFB113, NUPR1, ACTA2, DNAH3, RAB3IL1,
DEPDC5, UTS2R, MCCC1, ZNF595, GFRAL, SMARCE1, CSNK2B, LGALS7B, ATL1, PCDHB13, FER1L6, OR4F17, GAGE10, MAGED4, TRIM49D2, EFNA3, SLC5A4, GABRR1, DNAH8, ENY2, KCNJ13, SCAND1, ZNF543, GPR87, WDR5,
TRIM39-RPP21, HINT1, CHIT1, SOX21, OARD1, ADGRG7, IL10RB, MCCD1, MALRD1, PPCDC, MRPL45, UBTFL1, COL6A5, OR5AR1, CCDC13, LIPH, MAP3K2, SGPP2, LGALS3, ACOT6, AKR1C2, ERCC6, RASD1, RNF103-CHMP3, TNF,
LDHD, FPGT-TNNI3K, SLC17A2, UTS2B, FOXB1, AGAP2, RGS3, SLC25A2, PKD2L1, GNB4, TBX5, TAOK2, CFAP77, HHIPL1, CTSH, STXBP5L, DGKH, OR3A1, STEAP2, SPACA4, UCP3, PMEL, UBLCP1, PLCH1, ADGRE5,
SMC4, KCNJ12, MAGEA10, AAAS, TRIM48, IL5, SLCO1B1, ZNF429, FCRL4, CPXM1, ATP13A3, EIF5AL1, TYR, NANOS1, UBE4B, OR4D1, CHRNA2, COX7C, FAM228B, SF3B6, B4GALT2, ODAD3, SLC13A3, SLX9, KCNJ16,
KRTAP5-11, CSRP3, ZNHIT6, RAI14, SERF2, PLA2G4B, CNGA3, KLF14, SLC26A4, NPIPA3, UGT2A1, OR2B11, CNFN, IGF2BP1, GTPBP6, CYP3A4, ZNF181, ATN1, PMS1, CDH17, RBFOX1, KRT25, AJAP1, LIMD1, DPPA2,
CHIC1, TRAPPC2, MINPP1, SNX29, CSRP1, CTBP2, HBA1, GPATCH2, VSIG8, AS3MT, SPRR2A, MTR, ATXN1L, KCNJ18, GNG11, YES1, RABL3, TGIF2-RAB5IF, BFSP2, CCT7, ZNF814, RTP1, MGAM, LY6G6F, PEDS1,
TMEM95, DESI2, ZBED8L, SH3BGRL, HMGN5, CFAP61, LSM6, UBA5, IL17F, PRMT7, CSAG2, MMAB, CD1E, KLKB1, GRHPR, PRR15L, ALPP, NOMO3, NOMO1, DNAAF3, LRRC3C, UNC93B1, KRT83, PCDHGA12, CRISP2,
TMEM244, C1QB, ARCN1, SEC11C, PLXNC1, POC1B-GALNT4, GALR1, ATP1A4, SPANXA2, SDF2, SUPT6H, CAPN6, TRDN, ASAH1, CCDC125, TSFM, FANCM, ZNF140, PDPK1, TM9SF2, GGTLC2, SELENOV, CD84, TAS2R40, LGALS12,
LTBR, PLEKHG4, IZUMO4, CD96, IL20RA, VTA1, MED12, GPX7, UCP1, MACROD1, CEBPG, FYCO1, OR1J2, OR10A4, CYP2R1, KLF8, AP2S1, EEF1G, SPNS1, NPIPB2, KDM8, TOX4, MAD2L1BP, OR14C36, RPIA,
EIF2AK3, CCDC158, SLC9A1, PCDHA12, CD5L, PMF1-BGLAP, MOGAT1, RBFA, GDNF, DEFB128, CCNB2, ZNF404, LIPJ, MYCBP2, PTGR1, ZNF783, KHDRBS1, TARP, PABPC1L, AURKAIP1, PKN2, SERPINB13, NOL4, UGT2B11, LRRN4CL,
ANXA1, NANOS3, CACNG2, MYH6, PADI2, SOX6, ITGAD, PLA2G12B, RGPD1, MED7, MCMDC2, UCMA, FAM114A2, MFAP3, MACF1, RBMY1D, IFITM2, POLR2F, COPE, TANGO6, MCTP2, NOD2, FZD10, KTI12, RBM15,
POLR3A, FAM174C, CORO1B, XCR1, H2BC5, INTS5, ZDHHC1, AKAIN1, FAM180A, IL1R2, PPARGC1A, ZNF81, MYL3, TEX29, TMPRSS7, CMTM1, ABHD17C, PSG9, SETD1A, GPAT2, AIM2, TECRL, SOSTDC1, RNPC3, UGT1A3,
SLC25A44, GET1, DUSP11, RPL17-C18orf32, GREM2, MRGPRX2, METTL9, OR2T5, RFX7, ZNF367, CHGA, AEBP1, CCDC92, DACH2, TSC1, PGR, GP2, TINAGL1, DDX56, GZMK, ELOA2, SCYGR4, LOXL3, MEX3C, PHETA2,
CAPZA1, HMX3, H2AC7, RHOD, RLN2, OR5H2, OR56B1, SARNP, NFE2, COPZ1, PRSS55, MRPL58, WFDC6, TMEM222, LAMA4, BDKRB1, RAPGEF3, CLEC4A, IL2RA, IGSF21, HOXD11, DNAJB2, CCR9, ARPC4-TTLL3, CCDC70,
DDR1, RTF2, TBC1D3, TBC1D3B, TBC1D3G, DUT-AS1, TBC1D3I, GPR20, MED17, NLRP2B, DST, BEND6, RAB9A, VAC14, CCL5, STAT4, TEX28, CFHR4, VCX, SPATA13, SASS6, TRMT13, FUBP1, GIPC2, FAM241B,
EMSY, PRDM8, MLANA, ZNF302, SCGB2B2, MTHFD2L, NENF, ADAM29, ART4, SLC35B3, SLC17A5, CTSE, MTRF1L, PEX7, SPDYE12, GALNT17, MSMO1, PNKD, MBD3L3, VCX3B, NANOS2, PRR23E, HHLA1, SLITRK3, CCNJL,
STARD7, ACO2, CPA1, ALKBH6, PSMA7, SOX3, CCR7, GPR148, FUT4, PIWIL4, TIMM10B, ARFIP2, CHRNB4, PROS1, ARL13B, SHISA4, EBNA1BP2, FMO4, LHCGR, ANKRD40, SULF1, UBE2G2, CTTNBP2, MYH13, GJB2,
LBX2, TCEAL4, CYP26A1, NR1I2, PIGH, VARS1, DDHD2, ONECUT1, PALM3, MPZL1, CTNNA1, SGK3, OR4S2, FXYD2, XPR1, GPR25, TEDC1, LRRTM2, SPDYE16, KIR3DL3, SNX20, COL9A1, MAGEB3, SLC6A4, DPH3,
CRELD2, IZUMO1R, CDHR1, NUP85, RPL21, CSP2, MMP12, OR8D4, PDE10A, IFNA4, IFNA10, GPR158, C2CD5, RNASE8, MX2, FSD2, PRDX5, ZNF592, CYP4A11, XAGE1A, LCE1C, SLCO4C1, NT5E, FGFBP1, TMEM100,
CFAP58, TMEM202, NUDCD1, KLHL8, PDZD2, TMCO5A, PDPR, SDCBP, RPL36A-HNRNPH2, IFNAR2, ARHGAP45, OR2T3, KAT14, EIF2S3B, RGPD8, RASL12, KBTBD13, NAV1, KRTAP13-3, PAFAH2, MOGAT2, PER3, ZFP30, AADACL4, DYNLL1,
CD302, ACSL3, ZC3H12C, IFNA7, FREM3, SLC13A2, AANAT, HMGXB4, KLLN, MLDHR, TUNAR, PANK4, CFC1, RCBTB2, MTFP1, ZNF165, RNF220, CTDSP1, SPDL1, DPF2, NSF, LAYN, CHRFAM7A, TGFB3, SLC26A2,
SLC5A2, CYP3A5, ARHGDIB, RTN2, CORO6, TMSB15C, PDILT, SLC6A6, MRPS35, TRIML1, NEFH, SRD5A1, HYPK, PIKFYVE, EEF1AKMT4-ECE2, STAT1, DPY19L4, SPTBN4, SORCS2, SLC35F4, PAGE3, RDH11, DUSP19, APOC3, FOXL1,
HCK, CD109, KRTAP20-4, ZC3H14, SLC47A2, MMP8, PFKFB3, TMED9, SMIM7, NEMP2, HDDC3, USP38, CACTIN, HOXC9, MSRB3, BLVRB, OR52A1, G6PC3, TBC1D28, GRHL3, NEK11, MYO18B, PPME1, TPRX1, TTF2,
EPDR1, ANK3, UBE3D, TBCA, LTA, CT47C1, FAM149B1, NANOG, TMEM144, GAN, MTFR2, OR4A15, MAGEA11, LYPD6B, RIPK2, ZNF414, LTBP4, SCN11A, WDR48, GAA, SNTB1, UGT1A5, BCL11B, UBL4A, NPB,
FMR1NB, THNSL1, KLF7, GPR146, TUFM, SH2B1, TPM3, HSPA8, CPEB4, ADRB2, WSCD1, ERI1, DNAJA1, KPRP, ZNF729, GNG5, CCDC127, ZNF705A, CENPO, RNPEP, MAGOHB, RGS2, GAL3ST1, BHLHA9, CADPS,
RIPK3, MSS51, CXCR5, JAKMIP2, FGF14, CATSPERQ, TNFRSF8, TRIM72, NEDD4L, BEST2, ARMCX3, OSBPL5, CCDC77, PSMD8, METAP2, SLC35E3, KLHL41, OR10K1, CYB5D1, SLC5A9, EFCAB6, RAB11FIP3, MPPED1, ATF3, PRPF38B,
BTBD19, TM9SF4, KNDC1, ESYT2, KRT72, KCNJ3, SCYGR5, DNAJC9, CCER2, MS4A6E, GNG10, HPCAL1, CCN6, LINC02268, GAPVD1, MPHOSPH6, LCE2D, RANBP3L, IFNA14, TAS1R2, CEND1, STARD8, KIF27, CHEK2, ICAM4,
MTNR1A, ALOX5AP, COL5A3, UGT1A4, FGR, FMO3, ATRN, MYF5, AKR1C1, HCFC1, PLD3, SMIM29, PTEN, SOWAHB, HEMK1, PI4KA, CNDP2, KCNQ5, PROK1, TPPP2, EXOSC8, CNGA4, FHIP1B, NLRP10, CBFA2T3,
VCL, KAZALD1, ART5, CMKLR2, KIT, TADA2B, ST8SIA4, ARHGAP24, ELAC2, KLHL4, ZNF141, VDAC3, PSMB7, PATL1, RAB33B, ZNF784, LRRC69, GTPBP10, MYMK, PALM, BPGM, HOOK2, STRIP1, STC1, AXIN2,
BIK, NDUFB3, HYCC2, KLHDC7A, SMAD6, UNC119B, CCNDBP1, HMGCR, FAM174A, KRTCAP3, CST11, LMNB2, ODAD1, ZNF717, VKORC1L1, ABCA8, CAMK2A, HLA-E, PLCXD2, SRFBP1, SGIP1, TRPM8, IFNA16, ZNF112, MYC,
HNF1B, CSNK1E, GJE1, HYAL4, NPY4R2, ZNF273, PTRHD1, NTMT1, EFEMP1, FTH1, SEMA4F, MFAP4, MSH5, ERVW-1, PARP14, COL25A1, RPS12, SMTNL1, EML5, DGAT2, SUGP1, FKBP5, DRC2, MEP1A, PGAM2,
KCNH5, FTSJ3, ATF4, MRFAP1L2, NT5DC4, MKS1, RPP21, CCDC149, EIF3H, CALML4, C8A, ZFC3H1, TIMELESS, PAN3, CHCHD6, HOXD12, ARL14EP, SDHD, TIMM8B, PNPLA8, PLEKHA4, RBP5, TPST2, SLMAP, DHX40,
KIRREL2, MACIR, MTARC1, SPANXA1, TAS2R41, TUBB3, MGLL, HEXIM1, BPNT1, RNF148, CYP2F1, SLCO4A1, CHCHD10, PADI1, OR4K2, SLC38A9, KLK11, ADIG, HTR2A, UTP23, SMIM38, NRG1, MYCN, KRTAP13-1, OR4K5,
FAM161B, SLC6A3, KHDC3L, TMEM59, TRIM32, DHRS2, CDC14A, ZNF45, NDUFS7, CDS2, HAS3, LTN1, XRCC6, BAG3, ANTXRL, DRC3, SYCN, NKX2-6, ZP4, OR6N1, TRIM59, PKD1L3, MEAK7, IPCEF1, TSSK1B,
RBM23, PTGES2, KTN1, RHOXF2B, NYX, OTOGL, SYT14, CDHR5, UBA7, TRIM38, DMBT1, DTNA, GCNT2, SF3B2, SYT1, HTRA1, SPPL2B, LSM7, EIF6, POLR1H, CEP44, FBXO8, LRRN4, BAG2, TMEM138,
CYB561A3, MRPL15, OTUD5, RPL23, PARP16, H2AC11, RAP2C, MAN2A2, GARIN1B, ASH2L, FN1, C1QTNF8, MYH4, SEMA4C, TM2D1, ITM2C, LRRC58, HPDL, ITCH, CHMP4B, KLRC4-KLRK1, PARD3B, ELL3, THOC7, MOCS3,
PRDM7, LRRC4, COL14A1, POM121, LONP1, CEP170, ZNF226, SEPTIN4, DLEC1, OR1C1, FAM236C, METTL21C, ASIC1, SSX4B, NUF2, STOML1, PML, NR4A1, AIF1L, SNCA, AGL, TMEM220, SPC25, RAB14, BIRC3,
IMMP1L, GNPDA1, RBM43, SSX1, MOGS, VGF, GPS1, GPX6, FDX1, SUPT20HL1, AK8, MPG, ROPN1B, TMC2, PLA2G12A, IL1R1, HEY2, CAPZA3, PLCZ1, LHPP, TAC4, POP5, MPP4, FOXP3, IFNA6,
PORCN, ZFP57, MID1IP1, CLDN4, PTPRE, HLA-DPA1, RGS18, STOX2, KRCC1, RNASE12, REM2, GPR42, MPP3, FKBP3, NLRP4, OR3A2, OR1R1, ZNF587, RFX8, CLDN8, SH3BP1, FTO, SLURP2, IFT57, ASIC5,
PRCC, CGREF1, GARIN4, ZNF479, DAPP1, CYP4F22, RAB7A, TBC1D21, AK1, NDUFB11, ADPRHL1, HSD3B1, HOXB3, HOXB6, TAF11L7, LPIN1, HOXB5, ARK2N, RPH3A, RRP36, TEX19, MRPL40, GPC5, PRR5L, HJURP,
PRAMEF19, PRAMEF18, ARMH2, CCL1, HBA2, LRRC34, LRRIQ4, OR5M3, CNPY3, MMP19, GLIPR1, LDOC1, TMEM229B, SLC46A2, ATP13A4, SPOCD1, CLVS2, MDH1B, FASTKD2, AADACL2, ARHGEF26, ADGRF4, TTC1, ERGIC1, DHRS7B,
CD40, ACRV1, METTL14, NUBPL, ZCRB1, SSX2, SSX3, SLC25A10, SSX5, TRMT11, SLC22A10, CLEC20A, NCMAP, CEP170B, SULT6B1, SLC6A1, ATP11C, SLTM, MROH7, RSL24D1, ARHGAP9, SIRT2, REEP5, SBF2, KLRC3,
MUC21, ANO4, ECHDC2, SYCP2, CILK1, RSPH14, MUC5AC, LRRN3, SPANXD, SLC25A39, UBQLN2, MC3R, SAMD9, SPEM1, USH1C, CCDC30, NAA11, RECQL, HSD17B4, CCL15, DNAJC24, DCDC1, CRB1, ZNF782, AGBL1,
GYG1, FBXO9, ZSCAN32, OR10AG1, PATL2, B2M, PIK3C2G, LHX8, OR2T27, OR11H1, OR11H12, SLCO1B3, OR8J2, MYLK, EEF1AKMT3, PACRGL, MOB3A, ARMC8, BCOR, DHX16, TPSAB1, ST6GALNAC6, DLX6, UNC13D, CITED2,
LRG1, NOTCH3, UBE2V1, DRD1, GSTA1, FBXO24, SP6, ZSCAN26, CIMIP1, OLFM4, CHRNB2, EXOC6B, MBD4, MNDA, SLC7A6OS, NINJ2, CXCR1, DLAT, RAB2B, LYPLA2, GDE1, SYAP1, RAD51, CDH15, MRPS27,
RTN4RL2, PRPF18, TENT5D, LGR5, MYH8, AGO3, MGMT, MFSD8, PMCH, PPP4R3B, ZNF8, OVGP1, LYST, SMPX, UPP1, MSN, ORMDL3, QSOX1, LEUTX, POM121L2, CKMT1A, CKMT1B, RTN4R, CD200R1, SMIM19,
KPNA3, HAND2, UQCR10, ZMAT5, ZSCAN10, NASP, CTAGE8, KRABD1, ZNHIT1, A2M, REL, SLC37A1, CDH26, LHFPL1, LOC102724652, LRATD1, GORASP1, TDRD12, ANKRD7, ERC2, BATF2, AUNIP, MGP, DEFB105B, WNK2,
TBATA, RNF121, PPP2R2A, DNAJC12, TMEM74B, LIN28A, OR9K2, TEDDM1, SNIP1, NR2F2, NRSN2, PTRH2, SUN1, YAP1, ZNF750, NANOGP8, NFIX, OR7G1, CRYGA, GABRB3, DEFB104A, CALHM4, GBP7, OR7C1, SCN3B,
ACSS1, NMBR, SMIM13, OR56B4, PRRT1, CEACAM21, OOSP4A, LSM2, KCNE1, CNBD2, HID1, PSMA5, BRD1, ADAM17, TRAPPC1, CNTROB, PTPRU, FHIP2B, CYP26C1, PPFIBP2, MYO3A, SELENOK, H3Y2, RFX1, DIP2B,
NANP, POLR2M, PDE11A, SLC2A11, SAP30, TMEM233, KDM1A, TEX46, ACSM6, LNX1, GTPBP2, FAM81B, LRRC8C, PADI4, SNAP25, DSG2, PLPPR1, SLC25A23, CIBAR1, OR2A4, PLN, ABTB2, AKR1B10, SDK2, FMR1,
NPM1, DLX5, ABCB4, DNAJB12, ARSJ, FAM167A, RPUSD2, OR51M1, RWDD3, PSEN2, MB, SLC5A5, PRPS2, KCNJ11, YIPF5, CPLANE2, OR6K6, FAM43B, RPS3, BAALC, CCL28, OR4N2, PF4, ZNRF3, PLA2G2C,
COL19A1, MFAP5, LMOD2, SSX7, IKZF4, CFAP44, KDM4A, PXK, POTEJ, DNAJB7, METTL2B, CCL11, ARHGAP25, NUDT5, ANKRD36B, LAMB3, LURAP1, CIMAP2, TPH2, MORN3, SCN10A, SMIM36, TVP23B, OR8I2, KIAA1586,
OR7D2, SHBG, ZNF155, WWC1, SIX1, AGXT, TMEM63C, GPR6, TAFAZZIN, WDR19, CNRIP1, LY9, SLC38A7, ZSCAN1, PDGFC, ZCWPW2, TACR1, CLEC1B, CX3CR1, RABGGTB, ASPM, GABPA, PHACTR4, TTPAL, GAD1,
DUSP13B, DEFB131A, IMMP2L, GLYATL3, FAM187B, BLOC1S1, MID2, CNBD1, MPP2, ZC3H12D, MLLT6, CRYBA2, OR5M10, G3BP1, ATXN3L, PTPRA, SLC7A3, CCDC85B, TNFSF15, ZNF780B, SPATA19, PAGR1, ADAMTS19, KIF13B, SNX4,
ANP32D, RGS14, VDAC2, PTCD1, ATP5MF, ATP5MF-PTCD1, MIURF, ARNT2, NR4A1AS, SLC9B2, GLYATL2, TMPRSS11E, FAM111B, TMPO, B4GALNT2, USP17L10, FABP7, CSNK1G3, EHD3, TIPE3, ADRM1, ITGA6, ZNF311, TBC1D19, FPGS,
GPR15LG, MMP13, OR51B6, PACSIN3, ERCC2, KLRC4, JDP2, SIK3, RERE, STRADA, USP50, SFR1, ZNF222, ANGPTL4, PARP15, AIFM2, PLA2G7, PRB4, RMND5B, CDC123, RAD50, SLC8A1, TMED5, AUTS2, OS9,
MUC19, LCE2B, PLEKHF1, LCE2C, PABPC1L2B, ACAP1, RPA3, ARMC10, LRIF1, KRT33B, PPM1K, HOXB1, RBL1, USP33, ST6GAL1, TMC3, CLIP4, ZNF93, RBMY1F, HAUS2, LRRC57, THOC5, TUBB, CEP135, RB1CC1,
SPAST, LRP12, IMMT, LMOD1, BBS1, XKR9, BTN3A1, MPL, RNF138, DDX49, PPP1R9A, IL20, HECW1, AP5S1, CCNG1, PLXNA1, ERBIN, LCORL, PCDH18, FAR1, PLTP, TFPI2, ADGRL4, EXPH5, CD19,
APOC4, TCF7L1, MICB, SMAP2, CHRM3, NXPE2, SEC14L6, MCTS1, SMR3B, FCGR1A, TBX15, LYPLAL1, ZMYND11, OPRK1, KCTD17, NDUFB9, GPR35, KRT15, CDC42EP2, SERPINB7, NUDT13, CYB5A, GOLGA4, CST1, GP1BB,
JAGN1, ACSS3, CHD6, FCSK, DEFB130A, DEFB130B, FAT4, NRM, ACD, PMP2, SBK3, CD151, FHDC1, MYT1, CERS2, BNIP5, OC90, CPQ, CTNNA2, WNT6, TMED6, TMEM179B, IL22RA2, KMT2D, TACR3,
PCDHB8, PAFAH1B3, MRPS18A, ZNF154, NR2C2AP, CLDN14, FBRSL1, WDR91, DPH2, VBP1, TRADD, ALG13, MYOF, CT45A8, SH3GL2, CSRNP1, NUTM2D, NUTM2B, NUTM2A, SLC25A3, ATG16L1, MAPK1IP1L, TOMT, HBZ, TP53,
EPCIP, RHOBTB3, TCL1A, MS4A10, NLRC5, RAD9B, VPS29, MPEG1, FHIT, STARD9, SEMA3A, MMACHC, NCF4, KIR3DL2, BGN, EFCAB7, DES, MYEOV, GLYAT, PLEKHG5, TMIGD1, OR4C3, SEPTIN11, ZNF773, RET,
SELE, ACCSL, RFLNA, FGD5, ATP6V1B2, CAPN9, PATE3, RNASE6, ZDHHC22, CRIPTO3, IL1B, OR5H6, CD1C, ZNF345, KRT31, HOXD1, CEP85L, MAPK6, CYBB, BRINP2, ZNF606, OLR1, AIRE, GSDMD, KRR1,
TAS2R8, ZCCHC18, OR4K15, TACC2, LITAF, MT3, SERPINA4, SERPINA5, SLC5A12, XPC, LSM3, SH3GLB1, DNHD1, STING1, PABPN1, ZC2HC1B, LMNTD1, GGTA1, GCM1, CENPP, RPA4, CES3, ZNF324B, KIR2DL3, PHB1,
VWA8, ARHGAP40, CPHXL2, PWWP3B, RAB7B, SLC25A20, BASP1, STN1, PSG7, PSG5, PSG3, IQCF1, RPS6KA2, PRAMEF9, NOA1, POLR2B, IFITM5, ALDH3B1, ARL5B, TMEM132C, OR4A16, TYW5, MAIP1, RPL3L, REG1B,
FAM90A17, FAM90A16, FAM90A9, FAM90A15, FAM90A20, FAM90A5, FAM90A13, FAM90A8, FAM90A18, FAM90A14, FAM90A3, DNAH6, ATP7A, PGK1, HAL, MTCL3, ARF3, CYLC1, ABHD2, PINLYP, PHF12, PCDHA10, SND1, RPUSD4, SIRAL1,
PSEN1, PEX11G, NEIL3, OR4A5, TEX51, SUMF1, TMEM38A, IL12RB1, OSGIN2, ARHGEF7, SLC22A16, RIPOR1, DDX42, EHF, TMEM186, A2ML1, RNASEH2A, CGB5, PVALB, TBC1D3L, GPRASP2, NCR1, POLR2C, TMEM87A, CERKL,
NEUROD1, SFXN1, RBM45, MAGEB2, CFHR3, KHDRBS2, OR2G2, HSPA2, KERA, ZMYND10, CENPT, MOB2, DDB1, GLRA3, ZFAND3, OR2W3, S100A7A, OXNAD1, TTPA, NPRL2, PPP1R9B, WDR38, GPR152, TSGA13, CA14,
SAFB2, CPSF7, SDHAF2, CHP2, TBKBP1, CNPPD1, GFY, PTH2, GFER, TERF2IP, PCM1, HNRNPA1L2, RABL6, DEFB121, CEMP1, SCYGR10, NXPE1, ADRA2A, ACE2, ALG12, RCN3, SIAH3, EIF4B, USP17L1, KIF25,
RING1, TAS2R3, PRP4K, TRAPPC4, RPS25, CCL3, MLLT3, ZNF679, TKTL1, OXER1, CCL20, ZNF286A, B4GALT5, ZNF80, CLTCL1, CHURC1, MAGEE2, DMWD, BTK, RPL36A, CLSTN1, AHCYL2, DNAH11, PET117, LGALSL,
OR2A12, OR4K3, LOC124905743, FABP12, RHOF, OR10R2, MTCL1, HLA-B, NSMCE4A, NCAPG, COG2, IFI16, HOXA6, MAGEA9B, PTGDR, DYTN, SMIM26, TREH, FXYD5, ALKBH1, SLIRP, STRIP2, TSR2, EPHA5, ARMC9,
NR2F1, LARS2, TUSC3, DEFB104B, NFYB, ALDH1A3, FAM209B, UBE2Z, MXD1, AQP4, CDH19, MAGEC2, ZNF593, ARHGAP27, CLASP1, DNAJC5, HS3ST3B1, ITGA2, MYCT1, STAC3, OXT, ZNF766, LMAN1L, MEA1, IFNG,
SERPINB9, WNT10B, FAM9A, OR6C4, OR10G7, CTSF, PPP1R3F, ATP6V0E2, SERPINC1, CMTM6, B3GALT2, VTN, NT5C, RCBTB1, NADK, GAL3ST3, MAGEA6, KRTAP22-1, MPHOSPH8, CGRRF1, NBPF4, GSTA4, OXGR1, CDC73, GCSAM,
PPM1E, NUDT2, FARP1, LTC4S, ATOH1, PITRM1, SLC47A1, ABCD2, SLC5A8, CR1, ZNF79, AIFM3, DOCK11, IL20RB, GALK1, CRNN, PPFIA1, SCYGR1, TFB1M, ALDH1L1, GNL3L, MAP3K10, B3GALNT1, CACNG1, GDAP2,
NME2, LRRCC1, DEFB125, HPGD, CHMP2B, LCE1E, NFE2L2, KCNJ5, OR4F3, SERPINE2, FBLN1, RHOA, ERMAP, GRAP2, NCAPD3, S1PR5, CATSPER4, C2CD3, WDR26, CDY1B, CDY2B, RLN1, IGSF5, PODXL2, TMPRSS5,
PPP1R17, RPS15, L3MBTL2, SLC5A10, HLA-DOB, ZNF799, EYA1, PCNX2, HPX, GCSH, UGT1A10, PNOC, NPIPA8, GBP2, IL17RE, CIMAP1C, POLD4, GAS2, FANCF, CAPN10, SERTAD3, PGM5, CCDC192, BFAR, PARN,
PLAU, CAVIN2, EIF4G3, CHRAC1, SUV39H1, TNRC6B, TARDBP, ELMO2, RCCD1, RNF182, TEPSIN, NDUFAF8, PRRC2C, PDE8B, LYZL4, ENGASE, TMOD4, EXOC3L2, MAP3K20, RXFP1, ADPRM, ZNF688, HIP1, NRXN1, GNB3,
RPL39L, OSTF1, NMRK1, RPGRIP1, EPX, KAT5, DDX17, TSKU, PARVA, ZFPM2, OTUD1, NKX3-2, ASPA, SACK1H, SPACA7, KIAA2012, STOML2, STK38L, TXK, ACAN, IQSEC2, SUMO1, H1-6, CYP27A1, GPAM,
PCOLCE, GRAMD1B, IQCC, CLSTN2, HTR2B, H2AC19, C5AR2, EVL, VHLL, RAB15, VN1R5, SLC16A12, KIR3DL1, ZNF853, UBE2O, FBF1, TBL1X, FXYD6-FXYD2, MRPS31, DCC, ESRRA, STON1-GTF2A1L, CTDNEP1, NBPF3, FAM120AOS,
ZNF98, CDC37L1, SIAE, RRH, RSRC1, TNFSF8, SLC15A3, RAB4A-AS1, FRMD4A, OR6B3, MPZ, FOXD4L4, CCDC198, DEFA3, APLNR, RIPPLY1, ZNF75D, SOX12, IDH1, MCF2L, OR4D5, DHRS11, DHDH, OR5M1, TGDS,
TRIM56, BPIFB3, PTBP1, HDDC2, PER1, CLPSL2, IL9R, GBP4, LILRB2, TCIM, MTA3, OR10A7, GATB, SLC30A2, TTC12, DPP4, AQP6, GSTA2, OGG1, MYLK4, FAM133B, INHBC, TAS2R13, SREK1, SLC29A3,
TP53TG5, KIAA0232, EDN3, OR8S1, LIMS3, PIF1, NRROS, PIGX, OR13C4, PTH1R, PBOV1, GCHFR, ATP13A5, TLCD4, GPR143, AZIN2, SHROOM2, NLRP9, TTC3, PIGP, AK4, BTN2A1, NT5C1B-RDH14, EXTL1, CD300E,
DAGLA, CENPVL1, ATAD3B, NCKAP5, LBP, VSIR, ZNF678, TP53AIP1, HMGCS1, PBX4, LRRC41, USP17L4, DCTPP1, LYVE1, EEIG2, FAM170A, ZNF549, RPS3A, FA2H, METAP1D, TM9SF3, SOAT1, CACNG5, TLR10, ARL16,
DRD5, FBXO43, RAB11FIP5, NAT8, MTMR11, IL4R, SPDYE3, TMEM176A, KISS1, CEP15, MPIG6B, TAGLN3, SPDYE11, SPDYE17, EPB41L1, HADHA, KIR2DL4, ZNF583, RARS1, MYBPC1, TSPAN19, LRRIQ1, CCDC174, RPL37A, DACH1,
CDIN1, EIF1B, NAPB, TUBGCP5, NPHP1, ZNF749, CPA5, ATE1, RBM12, CASTOR2, CCDC179, ZNF446, CD160, ZBTB42, AKT1, CCDC14, DYNLT4, GREB1, SETBP1, ST6GALNAC3, MORC4, LGI3, SFTPC, RTL8B, CYP2W1,
LHFPL3, GATA6, EIF4A1, KLK10, OR2F2, SEMG2, SGCE, ALAS1, TMX1, SLC2A2, HIRIP3, INO80E, UBR3, ACKR2, HIGD1A, ETDC, COX6A1, ENTHD1, STX12, SPDEF, SHB, CHD3, ZNF534, ADH1A, PYROXD1,
CDA, ZNF546, MICALL1, TMPRSS2, USP11, EDNRB, INTS15, FSD1, VPS39, CCT6B, FATE1, SFT2D2, AQP9, MTX1, THBS3, OR10G9, CAPN15, NOSIP, TTLL10, CHCHD1, SPRR4, BCL2L14, STON1, LTB4R, CIDEB,
CCDC60, DNAJB13, TMEM135, BMP5, TNS2, SMARCA2, ZNF579, TMEM232, ZC3H12A, NELFA, ACTBL2, VGLL4, MAU2, ZNF735, ZNF716, OR1L4, SUCO, MANEA, H1-5, HSF1, BOP1, PCIF1, NUP153, PEF1, MAPRE2,
ADAM2, GALNT1, OR10P1, EIF5, SHCBP1, PHEX, PDE6B, C2CD4D, CACNG4, BTN2A2, NRN1L, FGF10, ACMSD, TPSB2, GYPE, TRIM64B, GOLGA6L2, SDR16C5, ZNF322, ZNF180, PHOX2B, IQSEC1, CIP2A, TMPRSS13, TMEM8B,
SLC22A12, SMCO2, PEG10, TAS2R20, FGF13, ANXA9, FASTK, DEK, SLC23A3, TAS2R30, SPIDR, RARRES1, KRTAP3-2, ETDB, RABL2A, EXOC7, GIPC3, BTNL3, SERINC2, AMOTL1, SLC5A6, INCENP, PGAP3, MBNL2, RCN1

Link: https://ncbi.nlm.nih.gov/gene/10782
